Set: hormoneregulated
Species: Homo sapiens
Database: Harmonizome dataset GeneRIF Biological Term Annotations
Set type: biological term
Association: gene-biological term associations from literature-supported statements describing functions of genes
Measurement: association by literature curation

Genes (11):
- FLII (FLII actin remodeling protein)
- GCK (glucokinase)
- DICER1 (dicer 1, ribonuclease III)
- CXCL3 (C-X-C motif chemokine ligand 3)
- TARBP2 (TARBP2 subunit of RISC loading complex)
- FGF23 (fibroblast growth factor 23)
- STAT5A (signal transducer and activator of transcription 5A)
- CXCL2 (C-X-C motif chemokine ligand 2)
- PRKRA (protein activator of interferon induced protein kinase EIF2AK2)
- CXCL6 (C-X-C motif chemokine ligand 6)
- CXCL8 (C-X-C motif chemokine ligand 8)
